Relations of Homo sapiens NTM in MSigDB transcription factor motif sets, through Pathway Commons

NTM has its expression controlled by NR1H4; PAX2; RORA.